Roundabout signaling pathway
Drosophila melanogaster, Gene Ontology annotations

The series of molecular signals initiated by a SLIT protein binding to a Roundabout (ROBO) family receptor on the surface of a target cell, and ending with the regulation of a downstream cellular process, e.g. transcription.

Identifier: GO:0035385
Synonyms: ROBO signaling pathway; ROBO/SLIT signaling pathway; Roundabout signalling pathway
Parent terms: is a cell surface receptor signaling pathway
Aspect: biological process
Evidence codes: IEA electronic annotation; IGI genetic interaction

Genes annotated directly (4):
- Lrt (Leucine-rich tendon-specific protein): involved in, IGI with robo1 PMID:19793885
- robo1 (roundabout 1): involved in, IGI with sli PMID:10102267; IEA
- robo2 (roundabout 2): involved in, IEA
- sli (slit): involved in, IGI with robo1 PMID:10102267
